# N 0840

Organism: Homo sapiens
Source: Probes & Drugs

Targets (11):
- ADORA1 (adenosine A1 receptor): biochemical pActivity 6.55; cellular pActivity 5.95
- ADORA2A (adenosine A2a receptor): biochemical pActivity 4.96
- ADORA2B (adenosine A2b receptor): biochemical pActivity 4.96; cellular pActivity 4.6
- CYP1A2 (cytochrome P450 family 1 subfamily A member 2): biochemical pActivity 4.9
- CYP2D6 (cytochrome P450 family 2 subfamily D member 6 (gene/pseudogene)): biochemical pActivity 4.7
- CYP3A4 (cytochrome P450 family 3 subfamily A member 4): biochemical pActivity 4.6
- LEF: biochemical pActivity 4.5
- NFKB1 (nuclear factor kappa B subunit 1): biochemical pActivity 6.4
- PKM (pyruvate kinase M1/2): biochemical pActivity 8.2
- PMP22 (peripheral myelin protein 22): biochemical pActivity 4.12
- THPO (thrombopoietin): biochemical pActivity 5.0
